# dystonia 27

Organism: Xenopus laevis
Source: Alliance of Genome Resources disease annotations
Evidence codes: IEA electronic annotation

A segmental dystonia characterized by autosomal recessive inheritance of segmental isolated dystonia mainly affecting the craniocervical region and upper limbs with onset in the first 2 decades of life that has material basis in autosomal recessive inheritance of compound heterozygous mutation in the collagen type VI alpha-3 gene on chromosome 2q37.

Associated genes (2):
- col6a3.L (collagen type VI alpha 3 chain L homeolog): implicated via orthology, IEA based on COL6A3 (Hsa)
- col6a3.S (collagen type VI alpha 3 chain S homeolog): implicated via orthology, IEA based on COL6A3 (Hsa)

Identifier: DOID:0090050
Synonyms: AUTOSOMAL RECESSIVE DISTAL HEREDITARY MOTOR NEUROPATHY; DYT27
Parent terms: is a autosomal recessive disease; is a segmental dystonia; is a Collagen VI-related Myopathy
